# exonuclease activity

Organism: Saccharomyces cerevisiae S288C
Source: Gene Ontology annotations
Aspect: molecular function
Evidence codes: IBA biological aspect of ancestor; IEA electronic annotation

Catalysis of the hydrolysis of ester linkages within nucleic acids by removing nucleotide residues from the 3' or 5' end.

Genes annotated directly (5):
- REX4 (putative 3'-5' exonuclease): enables, IEA; IBA
- XRN1 (chromatin-binding exonuclease XRN1): enables, IEA
- RAT1 (ssRNA exonuclease RAT1): enables, IEA
- REX3 (RNA exonuclease): enables, IEA; IBA
- RNH70 (Rnh70p): enables, IEA; IBA

Further genes annotated to more specific terms (37):
CCR4 NGL2 YEN1 PSO2 REX2 DXO1 DIS3 NPP1 POL3 RAD27 NGL1 YBL055C DSS1 DIN7 NPP2 NUC1 NGL3 APN1 DPB4 RRP17 POL32 POL31 RRP6 MIP1 MRE11
POP2 SSD1 DPB3 SUV3 EXO5 USB1 POL2 APN2 EXO1 TRM2 PAN2 YSH1

Identifier: GO:0004527
Parent terms: is a nuclease activity; is a hydrolase activity, acting on ester bonds
Child terms with annotated genes: phosphodiesterase I activity (2); DNA exonuclease activity (18); RNA exonuclease activity (20); 3'-5' exonuclease activity (27); 5'-3' exonuclease activity (12)
